polyubiquitin modification-dependent protein binding
Candida albicans SC5314, Gene Ontology annotations

Binding to a protein upon poly-ubiquitination of the target protein.

Identifier: GO:0031593
Parent terms: is a modification-dependent protein binding
Child terms with annotated genes: K48-linked polyubiquitin modification-dependent protein binding (1)
Aspect: molecular function
Evidence codes: IBA biological aspect of ancestor; IEA electronic annotation

Genes annotated directly (2):
- RAD10 (Rad10p): enables, IEA
- CAALFM_C210670WA (ubiquitin domain-containing protein DSK2): enables, IEA; IBA

Genes annotated directly: enables, IBA (4):
- RPN10 (proteasome regulatory particle base subunit)
- CDC48 (AAA family ATPase)
- RAD23 (Rad23p)
- ECS3

Further genes annotated to more specific terms (1):
DDI1
